# Non-coding RNA: small RNA: RNA polymerase

Organism: Caenorhabditis elegans
Source: WormCat

Genes (4):
- ego-1 (RNA-directed RNA polymerase)
- rrf-1 (RNA-directed RNA polymerase)
- rrf-2 (RNA-directed RNA polymerase)
- rrf-3 (RNA-directed RNA polymerase)
